Organism: Homo sapiens
Source: Harmonizome dataset GeneRIF Biological Term Annotations
Set type: biological term
Association: gene-biological term associations from literature-supported statements describing functions of genes
Measurement: association by literature curation

Genes (10):
- EDN1 (endothelin 1)
- IL2 (interleukin 2)
- LTBP1 (latent transforming growth factor beta binding protein 1)
- TLR1 (toll like receptor 1)
- TLR2 (toll like receptor 2)
- TLR4 (toll like receptor 4)
- TLR6 (toll like receptor 6)
- TLR9 (toll like receptor 9)
- TNFRSF1B (TNF receptor superfamily member 1B)
- VEGFA (vascular endothelial growth factor A)

Set: filariasis
A parasitic helminthiasis infectious disease that involves parasitic infection of the lymphatics and subcutaneous tissue by nematodes of the superfamily Filarioidea. (Human Disease Ontology, DOID_1080)
